microRNA set: establishment of RNA localization to telomere (GO:0097694)
Species: Homo sapiens
Database: miEAA, GO Annotations indirect mature

microRNAs (75):
hsa-let-7f-5p, hsa-miR-100-5p, hsa-miR-101-3p, hsa-miR-101-5p, hsa-miR-106a-5p, hsa-miR-1279, hsa-miR-1306-5p, hsa-miR-181a-5p, hsa-miR-181b-5p, hsa-miR-181c-5p, hsa-miR-181d-5p, hsa-miR-1827, hsa-miR-185-5p, hsa-miR-186-3p, hsa-miR-18a-3p, hsa-miR-18a-5p, hsa-miR-18b-5p, hsa-miR-1910-3p, hsa-miR-19b-3p, hsa-miR-203a-3p, hsa-miR-218-5p, hsa-miR-219b-3p, hsa-miR-223-3p, hsa-miR-2467-3p, hsa-miR-26a-5p,
hsa-miR-302f, hsa-miR-30a-5p, hsa-miR-30b-5p, hsa-miR-30c-5p, hsa-miR-30d-5p, hsa-miR-30e-5p, hsa-miR-3133, hsa-miR-3136-3p, hsa-miR-3144-3p, hsa-miR-3612, hsa-miR-374a-5p, hsa-miR-376c-3p, hsa-miR-377-3p, hsa-miR-378a-5p, hsa-miR-383-5p, hsa-miR-3929, hsa-miR-421, hsa-miR-4262, hsa-miR-432-5p, hsa-miR-4438, hsa-miR-4454, hsa-miR-4478, hsa-miR-4537, hsa-miR-4649-3p, hsa-miR-4695-5p,
hsa-miR-4722-5p, hsa-miR-4735-3p, hsa-miR-4747-3p, hsa-miR-4768-3p, hsa-miR-485-5p, hsa-miR-5007-3p, hsa-miR-543, hsa-miR-572, hsa-miR-650, hsa-miR-6504-3p, hsa-miR-6511a-5p, hsa-miR-665, hsa-miR-6746-5p, hsa-miR-6759-3p, hsa-miR-6771-5p, hsa-miR-6808-5p, hsa-miR-6840-3p, hsa-miR-6884-5p, hsa-miR-6893-5p, hsa-miR-7151-3p, hsa-miR-7155-3p, hsa-miR-7160-5p, hsa-miR-8070, hsa-miR-92a-3p, hsa-miR-940
